negative regulation of vascular endothelial growth factor production
Sus scrofa, Gene Ontology annotations

Any process that stops, prevents or reduces the frequency, rate or extent of vascular endothelial growth factor production.

Identifier: GO:1904046
Synonyms: down regulation of vascular endothelial growth factor production; down regulation of VEGF production; down-regulation of vascular endothelial growth factor production; down-regulation of VEGF production; downregulation of vascular endothelial growth factor production; downregulation of VEGF production
Parent terms: is a negative regulation of cytokine production; is a regulation of vascular endothelial growth factor production
Regulates: negatively regulates vascular endothelial growth factor production
Aspect: biological process
Evidence codes: IEA electronic annotation

Genes annotated directly (1):
- SARS1 (seryl-tRNA synthetase 1): involved in, IEA
